Phenotype: resistance to chemicals: decreased (radicicol)
Species: Candida albicans SC5314
Database: Candida Genome Database phenotype annotations
Parent terms: is a resistance to chemicals: decreased

Genes whose perturbation gives this phenotype (7):
- CDC37 (Cdc37p): null, heterozygous diploid, competitive growth PMID:17604452; null, heterozygous diploid, competitive growth PMID:19115836
- CDR1 (ATP-binding cassette multidrug transporter): null, homozygous diploid, classical genetics PMID:34143207; null, heterozygous diploid, competitive growth PMID:17604452; null, heterozygous diploid, competitive growth PMID:19115836
- CNS1 (HSP70/90 family co-chaperone): null, heterozygous diploid, competitive growth PMID:17604452
- ERG27 (3-keto-steroid reductase): null, heterozygous diploid, competitive growth PMID:17604452; null, heterozygous diploid, competitive growth PMID:19115836
- PRS1 (ribose phosphate diphosphokinase subunit): null, heterozygous diploid, competitive growth PMID:19115836; null, heterozygous diploid, competitive growth PMID:17604452
- SGT1 (co-chaperone): null, heterozygous diploid, competitive growth PMID:19115836; null, heterozygous diploid, competitive growth PMID:17604452
- STI1 (Hsp90 cochaperone): null, heterozygous diploid, competitive growth PMID:19115836
